Disease: bone development disease
Species: Rattus norvegicus
Database: Alliance of Genome Resources disease annotations
Description: A bone disease that results in abnormal growth and development located in bone or located in cartilage.
Identifier: DOID:0080006
Synonyms: bone dysplasia; bone dysplasias; developmental bone disease; developmental bone diseases
Parent terms: is a bone disease; is a Developmental Disease
Child terms with annotated genes: Marshall-Smith syndrome (1); developmental dysplasia of the hip (3); kyphomelic dysplasia (1); craniolenticulosutural dysplasia (2); Miura type epiphyseal chondrodysplasia (1); STAD syndrome (3); FICUS syndrome (1); kyphomelic dysplasia, Itai-Ikegawa type (1); Elsahy-Waters syndrome (1); vitamin D-dependent rickets (6); mandibuloacral dysplasia (2); split hand-foot malformation (5); Fuhrmann syndrome (1); camptodactyly-tall stature-scoliosis-hearing loss syndrome (1); Lenz-Majewski hyperostotic dwarfism (1); Malan syndrome (1); SHOX-related short stature (1); clubfoot (16); Proteus syndrome (1); Marfan syndrome (25); KBG syndrome (1); dysostosis (176); osteochondrodysplasia (258); nevoid basal cell carcinoma syndrome (5); Acro-Osteolysis (2); Short Stature, Facial Dysmorphism, and Skeletal Anomalies with or without Cardiac Anomalies (2); Gigantism (2); Bent Bone Dysplasia Syndrome (2); Dwarfism (145)
Further genes annotated only to more specific terms: 538
Evidence codes: IAGP association of genotype and phenotype; IEA electronic annotation; IEP expression pattern; IMP mutant phenotype

Associated genes (41):
- Acan (aggrecan): marker, IEP PMID:25736479 | implicated via orthology, IEA based on ACAN (Hsa)
- Arcn1 (archain 1 coat protein complex I subunit delta): implicated via orthology, IEA based on ARCN1 (Hsa)
- Csf1r (colony stimulating factor 1 receptor): implicated, IMP (Csf1r<tm(EGFP)Tset>) PMID:30249809; IMP PMID:30249809
- Csgalnact1 (chondroitin sulfate N-acetylgalactosaminyltransferase 1): implicated via orthology, IEA based on CSGALNACT1 (Hsa)
- Fam111a (FAM111 trypsin like peptidase A): implicated via orthology, IEA based on FAM111A (Hsa)
- Fam111al1 (FAM111 trypsin like peptidase A like 1): implicated via orthology, IEA based on FAM111A (Hsa)
- Flnb (filamin B): implicated via orthology, IEA based on FLNB (Hsa)
- Fto (FTO, alpha-ketoglutarate dependent dioxygenase): implicated via orthology, IEA based on FTO (Hsa)
- Gh1 (growth hormone 1): implicated, IAGP PMID:2152867; IAGP (Gh1<sdr>) PMID:2152867; IAGP PMID:2752987 | implicated via orthology, IEA based on GH1 (Hsa) | marker, IEP PMID:8670892
- Ghr (growth hormone receptor): implicated via orthology, IEA based on GHR (Hsa)
- Ghrl (ghrelin and obestatin prepropeptide): marker via orthology, IEA based on GHRL (Hsa)
- Ghsr (growth hormone secretagogue receptor): implicated via orthology, IEA based on GHSR (Hsa)
- Gnpnat1 (glucosamine-phosphate N-acetyltransferase 1): implicated via orthology, IEA based on GNPNAT1 (Hsa)
- Gnpnat1-ps1 (glucosamine-phosphate N-acetyltransferase 1, pseudogene 1): implicated via orthology, IEA based on GNPNAT1 (Hsa)
- Gsc (goosecoid homeobox): implicated via orthology, IEA based on GSC (Hsa)
- Hnrnph1 (heterogeneous nuclear ribonucleoprotein H1): implicated via orthology, IEA based on HNRNPH1 (Hsa)
- Hspa9 (heat shock protein family A (Hsp70) member 9): implicated via orthology, IEA based on HSPA9 (Hsa)
- Igf1 (insulin-like growth factor 1): marker, IEP PMID:20102388 | implicated via orthology, IEA based on IGF1 (Hsa)
- Igfbp3 (insulin-like growth factor binding protein 3): marker via orthology, IEA based on IGFBP3 (Hsa)
- Lbr (lamin B receptor): implicated via orthology, IEA based on LBR (Hsa)
- Lmbr1 (limb development membrane protein 1): implicated via orthology, IEA based on lmbr-1 (Cel)
- Lmbr1l (limb development membrane protein 1-like): implicated via orthology, IEA based on lmbr-1 (Cel)
- Lrp4 (LDL receptor related protein 4): implicated via orthology, IEA based on lrp4 (Dre)
- Mdm2 (MDM2 proto-oncogene): implicated via orthology, IEA based on MDM2 (Hsa)
- Met (MET proto-oncogene, receptor tyrosine kinase): implicated via orthology, IEA based on MET (Hsa)
- Nae1 (NEDD8 activating enzyme E1 subunit 1): implicated via orthology, IEA based on NAE1 (Hsa)
- Npr2 (natriuretic peptide receptor 2): implicated via orthology, IEA based on Npr2 (Mmu)
- Npr3 (natriuretic peptide receptor 3): implicated via orthology, IEA based on NPR3 (Hsa)
- Nsd1 (nuclear receptor binding SET domain protein 1): implicated via orthology, IEA based on NSD1 (Hsa)
- Pappa2 (pappalysin 2): implicated via orthology, IEA based on PAPPA2 (Hsa)
- Pkdcc (protein kinase domain containing, cytoplasmic): implicated via orthology, IEA based on PKDCC (Hsa)
- Prkg2 (protein kinase cGMP-dependent 2): implicated, IAGP PMID:15466490; IAGP PMID:19149413
- Puf60 (poly-U binding splicing factor 60): implicated via orthology, IEA based on PUF60 (Hsa)
- Smad4 (SMAD family member 4): implicated via orthology, IEA based on SMAD4 (Hsa)
- Tbce (tubulin folding cofactor E): implicated via orthology, IEA based on TBCE (Hsa)
- Tg (thyroglobulin): implicated, IAGP PMID:10760744; IAGP PMID:16365524; IAGP (Tg<rdw>) PMID:10760744; 1 more
- Tnfrsf11a (TNF receptor superfamily member 11A): implicated via orthology, IEA based on TNFRSF11A (Hsa)
- Trim37 (tripartite motif-containing 37): implicated via orthology, IEA based on TRIM37 (Hsa)
- Tshr (thyroid stimulating hormone receptor): implicated, IMP (Tshr<em1Mlit>) PMID:29507327; IMP PMID:29507327
- Vdr (vitamin D receptor): implicated via orthology, IEA based on VDR (Hsa)
- Wwox (WW domain-containing oxidoreductase): implicated, IAGP (Wwox<lde>) PMID:17803050; IAGP (Wwox<lde>) PMID:18676360; IAGP (Wwox<lde>) PMID:19500159; 3 more
